# regulation of endosome size

Organism: Homo sapiens
Source: Harmonizome dataset GO Biological Process Annotations 2023
Set type: biological process
Association: gene-biological process associations from curated gene annotations
Measurement: association by literature curation

Any process that modulates the volume of an endosome, a membrane-bounded organelle that carries materials newly ingested by endocytosis. (Gene Ontology, GO_0051036)

Genes (12):
BORCS7, KXD1, ALS2, RAB5A, BORCS5, BLOC1S2, BLOC1S1, SNAPIN, RAB11A, RILP, BORCS6, BORCS8

Link: http://amigo.geneontology.org/amigo/term/GO_0051036
